autosomal dominant nonsyndromic hearing loss 5
Homo sapiens, GenCC gene-disease validity submissions

Identifier: MONDO:0010973

Genes (1):
- GSDME (gasdermin E): strong (autosomal dominant, Labcorp Genetics (formerly Invitae)) PMID:250524 PMID:251492; strong (autosomal dominant, G2P) PMID:9771715 PMID:14559215; strong (autosomal dominant, PanelApp Australia) PMID:9771715 PMID:12853124
